GO term: dihydroorotase activity
Species: Bos taurus
Database: Gene Ontology annotations
Description: Catalysis of the reaction: (S)-dihydroorotate + H2O = N-carbamoyl-L-aspartate + H+.
Identifier: GO:0004151
Parent terms: is a hydrolase activity, acting on carbon-nitrogen (but not peptide) bonds, in cyclic amides
Aspect: molecular function
Evidence codes: IBA biological aspect of ancestor; IEA electronic annotation

Genes annotated directly (1):
- CAD (carbamoyl-phosphate synthetase 2, aspartate transcarbamylase, and dihydroorotase): enables, IEA; IBA
